# Regulation of Low-Density Lipoprotein Particle Clearance (GO:0010988)

Organism: Homo sapiens
Source: Enrichr library GO Biological Process 2026
Set type: genes annotated to a Gene Ontology biological process
Resource: http://www.geneontology.org/

Genes (13):
ITGAV, PCSK9, CNPY2, ANXA2, LDLRAP1, FGF21, TREM2, LDLR, APOC3, HNRNPK, KHSRP, NR1H4, ITGB3
